Organism: Caenorhabditis elegans
Source: WormBase phenotype annotations

Genes whose perturbation gives this phenotype (21):
- ceh-19 (Homeobox protein ceh-19): (allele) WBPaper00041911
- daf-16 (Forkhead box protein O): (allele) WBPaper00066683
- eat-10: (allele) WB:WBVar00000044
- eat-13: (allele) WB:WBVar00000025
- eat-14: (allele) WB:WBVar00000035
- eat-15: (allele) WB:WBVar00000043
- eat-16 (RGS domain-containing protein;Regulator of G-protein signaling 7): (allele) WB:WBVar00000056
- eat-17 (Rab GTPase-activating protein eat-17): (allele) WB:WBVar00000058
- eat-18 (uncharacterized protein): (allele) WB:WBVar00000071
- eat-2 (Neuronal acetylcholine receptor subunit eat-2): (allele) WB:WBVar00000014
- eat-4 (Major facilitator superfamily (MFS) profile domain-containing protein;putative vesicular glutamate transporter eat-4): (allele) WB:WBVar00000034
- eat-8: (allele) WB:WBVar00000052
- egl-19 (Voltage-dependent L-type calcium channel subunit alpha): (allele) WB:WBVar00000049; (allele) WB:WBVar00090446
- exc-4 (Chloride intracellular channel exc-4): (allele) WBPaper00066683
- gpb-2 (Guanine nucleotide-binding protein subunit beta-2): (allele) WB:WBVar00000031
- lev-10 (CUB domain-containing protein): (allele) WB:WBVar00000071
- R13H8.3 (ncRNA): (allele) WBPaper00066683
- R13H8.5 (ncRNA): (allele) WBPaper00066683
- R13H8.6: (allele) WBPaper00066683
- srp-8 (Serpin domain-containing protein): (allele) WBPaper00066683
- unc-26 (Synaptojanin): (allele) WB:WBVar00143035

Further genes annotated to more specific terms (169):
feh-1, deb-1, pxl-1, utp-20, Y71H2AL.2, kqt-3, ftt-2, abu-6, shc-1, nhx-2, lem-2, daf-7, tnt-3, pbo-1, emb-9, drl-1, odd-2, F26E4.14, phb-1, H41C03.1, tkt-1, eya-1, chn-1, pat-11, odd-1,
elc-2, apl-1, dbd-5, vha-8, let-2, egl-4, T09B4.2, cha-1, mps-4, phb-2, svh-1, unc-36, gon-14, tax-6, mod-5, tam-1, algn-10, smn-1, aak-1, hsp-6, ser-1, tph-1, csb-1, eat-3, goa-1,
dys-1, nanp-1, cyp-33E2, unc-18, sup-9, cpt-6, pat-12, Y47D7A.13, mdf-2, egl-30, tdc-1, daf-1, mel-46, eat-5, unc-31, cst-2, kqt-1, slo-1, gar-3, sqt-3, hlh-6, fem-1, unc-10, nfi-1, kars-1,
osm-7, bah-2, C02C6.16, egl-8, gcp-2.1, inx-6, unc-119, hid-1, spl-1, unc-105, imp-2, fbxl-1, cox-5B, rft-1, eat-1, ser-7, C07D8.6, acox-1.4, hmgs-1, ser-2, aak-2, homt-1, unc-112, ZK1290.18, eat-6,
unc-32, rab-3, adk-1, phm-2, unc-51, let-75, abu-15, unc-57, crn-7, mec-14, syd-9, C02D4.9, dct-1, phm-3, ttr-31, calu-1, T06A10.108, unc-2, clk-1, abu-8, apm-1, abu-7, acy-1, rft-2, acs-4,
snt-1, exp-2, dop-5, hlb-1, tni-4, frh-1, unc-103, nyn-3, let-454, H30A04.2, gas-1, cnb-1, daf-18, itr-1, 21ur-15508, 21ur-14233, unc-13, ser-3, unc-89, wrn-1, dgk-1, vav-1, cst-1, dyn-1, uaf-1,
egl-21, daf-9, unc-11, mac-1, unc-90, ulp-4, mir-4932, unc-17, acs-5, eat-20, daf-4, shn-1, malt-1, ceh-28, unc-58, mps-1, lat-1, apy-1, glr-7

Phenotype: eating variant
Any variation in the specific actions or reactions of an organism causing an alteration in the ingestion of food compared to control animals.  In C. elegans the main food source is bacteria and alterations in eating behavior usually lead to malnutrition.
Identifier: WBPhenotype:0002056
Synonyms: Eat
Parent terms: is a feeding behavior variant
Child terms with annotated genes: pharyngeal pumping variant (183)
